Regulator: NFKB2 (nuclear factor kappa B subunit 2)
Organism: Homo sapiens
Source: RegNetwork

Targets (522):
AAMDC, ACTA2, ACTB, ADAMTS13, ADHFE1, AGER, AGO1, AIM2, AKAP8L, ALG6, ALOX12-AS1, ANKRD33B, AP1S2, AP4E1, APOL3, APPL1, ARHGAP21, ARHGAP6, ARHGEF25, ARL6IP5, ARPC5, ARRB1, ASB2, ASH1L-AS1, ATG16L2,
ATP8B3, AUP1, B2M, BATF, BAZ1B, BCL11A, BCL2, BCL2L1, BCL3, BCL6B, BDNF, BICC1, BIRC2, BIRC3, BMF, BRINP2, BTRC, C5orf58, CACNA1G-AS1, CAMK2A, CCDC107, CCDC24, CCDC28B, CCL2, CCL21,
CCL22, CCL5, CCND1, CCND2, CCNL1, CCR8, CD40, CD40LG, CD74, CD80, CD96, CDH5, CDK6, CDYL, CDYL2, CEP170, CERS2, CES5AP1, CFAP91, CFD, CFLAR, CGGBP1, CHD4, CHRD, CHUK,
CLDN15, CLIP2, COL18A1, COL27A1, CPSF4L, CREB1, CSF3, CSH2, CXCL10, CXCL2, CXCL3, CXCL5, CXCL6, CXCL8, CYBB, CYP24A1, CYP46A1, DACH2, DAP3, DCAF5, DCLK1, DCX, DDX3X, DEF6, DENND4B,
DEPDC4, DIO3, DNAJC4, DQX1, DRAP1, DSC2, DUSP22, DYNLT4, ECE1, ECSCR, EGF, EGFR, EHF, EIF5A, ELL2, EML2, EML2-AS1, ENTPD5, EPHA6, ETFB, EXOC1L, FAHD1, FAM241A, FAS-AS1, FBRS,
FCER2, FFAR1, FGF12, FGF17, FKBP9, FOXE3, FOXP4, FSTL3, FXYD2, GABBR1, GARIN5A, GATA4, GFM2, GGN, GH1, GHRL, GLG1, GNAI2, GNG4, GNL3, GPR132, GPR158, GPR31, GPR55, GPR68,
GRIA4, GTF2I, HDAC4, HDAC5, HEG1, HELZ2, HEYL, HHATL, HIF1A, HIGD1B, HIVEP1, HLA-B, HLA-C, HMGXB4, HOGA1, HORMAD2, HOXA11-AS, HOXA13, HOXD3, HOXD8, HSD17B2, HSD3B7, HSF5, HSPE1, HSPE1-MOB4,
ICAM1, ICAM2, IGF2BP1, IKBKB, IKBKE, IKBKG, IKZF3, IL19, IL23A, IL27RA, IL4I1, IL6, IL7R, IMMP2L, INO80D, INPP5A, IQCC, IRF2, IRF5, IRF6, ITGB8, JAK2, JPH3, KCNK12, KDELR1,
KIRREL3, KMT2E, KRCC1, KREMEN2, KSR1, LAD1, LAMB3, LBP, LDC1P, LGR6, LIN28A, LINC00473, LINC00592, LINC00623, LINC00926, LINC00944, LINC01116, LINC01138, LINC01366, LINC01465, LINC01686, LINC02363, LINGO1, LOC100507472, LOXL1-AS1,
LOXL3, LPAR5, LPXN, LRP1, LRRN2, LSR, LST1, LTA, MAG, MAGI1, MAIP1, MAML2, MAP2K3, MAP3K14, MAP3K5, MAP3K8, MAPK4, MARF1, MCAM, MEF2D, MEN1, MGAT5B, MICOS10, MICOS10-NBL1, MINDY2,
MIR17, MIR17HG, MIR18A, MIR19A, MIR19B1, MIR20A, MIR3064, MIR3190, MIR3191, MIR330, MIR3529, MIR384, MIR4285, MIR4664, MIR4674, MIR4734, MIR4750, MIR484, MIR499B, MIR5088, MIR5187, MIR568, MIR5700, MIR7-1, MIR765,
MIRLET7I, MKNK2, MLLT6, MMP9, MN1, MPPED1, MREG, MSC-AS1, MTMR14, MYLK2, MYO18A, MYOG, N4BP3, NAV2, NCF2, NDE1, NDOR1, NDUFAF3, NDUFS2, NEK8, NFAT5, NFKB1, NFKB2, NFKBIA, NFKBIB,
NFKBIE, NFKBIZ, NIBAN1, NID1, NKRF, NLK, NOS2, NOTCH1, NOTCH4, NPAS4, NPB, NR3C1, NR4A3, NR5A1, NUDT22, NUP153, NUP62, OR13D1, OR1J1, OR1L3, OR1L8, OR1S2, OR2B11, OR2K2, OR4F6,
OR7E91P, ORAI1, OTP, PAN3-AS1, PAPPA2, PATL1, PCBP4, PCDH1, PCNX3, PCSK2, PDE2A, PDZK1IP1, PEAK1, PGAP4, PIK3CD-AS1, PLAAT2, PLCB2, PLEKHG2, PLEKHG6, PLPPR5, PLXNA4, PNKD, POLG2, POLR3GL, POU3F4,
PPOX, PPP2R5C, PRKAG2-AS1, PRKD1, PRMT8, PRR19, PSMA6, PSMD11, PTCHD1, PTGIR, PTGS2, RAB11FIP1, RAB35, RALYL, RANBP1, RAP2C, RAPH1, RARA, RARG, RASSF2, RC3H2, REL, REL-DT, RELA, RELB,
RGS1, RGS16, RHBDF1, RHEX, RHOD, RHOT2, RHOV, RIPK2, ROCK1, RPL30, RPL6, RPRD2, RPS13, RPS6KA6, RRP9, RRS1, RTN2, RUNX1T1, S100A2, SACK1H, SALL2, SBF2-AS1, SEC23B, SELP, SEMA4C,
SEPTIN5, SEPTIN8, SERTAD4-AS1, SGPP2, SH2B3, SH3BP1, SIN3A, SIRT2, SLAMF8, SLC26A10P, SLC35A2, SLC41A2, SLC4A8, SLC6A14, SLC7A4, SMAD3, SMG9, SNCG, SND1, SNORA30, SNORD19, SNORD9, SNX20, SOCS2, SORL1,
SOX5, SP6, SPATS2, SPPL2A, SRRM5, STAC3, STARD13, STAT5A, STAT6, STK36, STOML2, STON1-GTF2A1L, STRADB, SUCO, SYNC, SYNE3, TAL1, TANK, TAPBP, TAPBPL, TASL, TBX15, TCEA2, TEX264, TGFA,
THAP7-AS1, TICAM1, TLCD1, TLR2, TMEFF1, TMEM200C, TMEM229B, TNF, TNFRSF11A, TNFRSF1B, TNFRSF4, TNFSF15, TNIP1, TNIP2, TOMM40L, TP53, TPBGL, TRAF1, TRAF2, TRAF3, TRAF4, TRAF5, TRAF6, TRIM31, TRIM39-RPP21,
TRPT1, TRPV3, TSC2, TSC22D3, TTC27, TVP23A, UBE2H, UCN2, UNC50, USF2, USP2, USP27X, USP49, VANGL2, VCAM1, VEZF1, VNN3P, VRK1, VSX2, WDR11, WDR11-DT, WNT5A, WWTR1, XIAP, XPO6,
XPO7, YIF1A, YIPF4, YY1AP1, ZBTB1, ZBTB10, ZBTB14, ZBTB25, ZBTB32, ZBTB4, ZCCHC3, ZFP36, ZKSCAN8, ZNF384, ZNF428, ZNF467, ZNF506, ZNF598, ZNF691, ZNF697, ZNF800, ZPBP2
